Organism: Xenopus laevis
Source: Gene Ontology annotations
Aspect: biological process
Evidence codes: ISS sequence or structural similarity

Genes annotated directly (2):
- rilpl2.L (Rab interacting lysosomal protein like 2 L homeolog): acts upstream of or within, ISS
- rilpl1.L (Rab interacting lysosomal protein-like 1 L homeolog): acts upstream of or within, ISS

GO term: protein transport from ciliary membrane to plasma membrane
The directed movement of protein from ciliary membrane to plasma membrane.
Identifier: GO:1903445
Parent terms: is a protein transport within lipid bilayer; is a establishment of protein localization to plasma membrane; is a protein localization to plasma membrane
